# crisaborole

Organism: Homo sapiens
Source: DrugCentral

Targets (6):
- PDE4B (phosphodiesterase 4B): inhibitor; mechanism of action; pIC50 6.31; enzyme
- PDE7A (phosphodiesterase 7A): pIC50 6.14; enzyme
- PDE4C (phosphodiesterase 4C): inhibitor; mechanism of action; pIC50 6.31; enzyme
- PDE4A (phosphodiesterase 4A): inhibitor; mechanism of action; pIC50 6.31; enzyme
- PDE1A (phosphodiesterase 1A): pIC50 5.21; enzyme
- PDE4D (phosphodiesterase 4D): inhibitor; mechanism of action; pIC50 6.31; enzyme
